Organism: Homo sapiens
Source: Harmonizome dataset GeneRIF Biological Term Annotations
Set type: biological term
Association: gene-biological term associations from literature-supported statements describing functions of genes
Measurement: association by literature curation

Genes (12):
BDNF, ELAVL4, GAP43, MYCN, NFX1, NOVA1, NRN1, PRKCA, SERPINI1, TAX1BP1, THRB, TRB

Gene list: hud
